regulation of cellular response to oxidative stress
Danio rerio, Gene Ontology annotations

Any process that modulates the frequency, rate or extent of cellular response to oxidative stress.

Identifier: GO:1900407
Parent terms: is a regulation of cellular response to stress; is a regulation of response to oxidative stress
Regulates: regulates cellular response to oxidative stress
Aspect: biological process
Evidence codes: IBA biological aspect of ancestor; IMP mutant phenotype

Genes annotated directly (2):
- gorab (golgin, RAB6 interacting): acts upstream of or within, IMP PMID:39234801
- slc25a14 (solute carrier family 25 member 14): involved in, IBA
